# neuroticism

Organism: Homo sapiens
Source: Harmonizome dataset GAD Gene-Disease Associations
Set type: disease
Association: gene-disease associations curated from genetic association studies
Measurement: genetic association by data aggregation from genome-wide association and other genetic association studies

disease cluster belonging to disease group psych (Genetic Association Database)

Genes (9):
- BDNF (brain derived neurotrophic factor)
- COMT (catechol-O-methyltransferase)
- GPC6 (glypican 6)
- MAOA (monoamine oxidase A)
- MDGA2 (MAM domain containing glycosylphosphatidylinositol anchor 2)
- NKAIN2 (sodium/potassium transporting ATPase interacting 2)
- NXPH1 (neurexophilin 1)
- PDE4D (phosphodiesterase 4D)
- SLC6A4 (solute carrier family 6 member 4)
